microRNA set: GO0070542 response to fatty acid
Species: Rattus norvegicus
Database: miEAA, miRWalk GO mature

microRNAs (6):
- rno-miR-29b-3p
- rno-miR-29a-3p
- rno-miR-133b-3p
- rno-miR-133a-3p
- rno-miR-30c-5p
- rno-miR-29c-3p
